Osteochondral defects
Homo sapiens, DisGeNET, all sources

UMLS: C3495890
Class: Anatomical Abnormality

Score below 0.1, mostly text-mined (17):
BMP2 TGFB1 BMP4 IGF1 BMP7 FGF2 GLB1 TNC IL1B CCL21 SOX9 SPTBN1 TNF PRG4 RCBTB1 EHMT1 GOLGA6A
